Set: GOBP_GLUTAMATE_RECEPTOR_SIGNALING_PATHWAY
Species: Homo sapiens
Database: MSigDB 2026.2.Hs, GO biological process
Description: glutamate receptor signaling pathway
Exact source: GO:0007215

Members (61):
ADRB2, APP, CAPN1, CCL2, CCR2, CDK5R1, CLN3, CPEB4, CX3CL1, DLG4, EPHB2, FMR1, FOLH1, FOLH1B, FRRS1L, FYN, GNAQ, GRIA1, GRIA2, GRIA3, GRIA4, GRID1, GRID2, GRIK1, GRIK2,
GRIK3, GRIK4, GRIK5, GRIN1, GRIN2A, GRIN2B, GRIN2C, GRIN2D, GRIN3A, GRIN3B, GRM1, GRM2, GRM3, GRM4, GRM5, GRM6, GRM7, GRM8, HOMER1, HOMER2, HOMER3, IFNG, KCNB1, MEF2C, NECAB2,
NLGN1, NLGN3, NRXN1, PLCB1, PRNP, PTK2B, RASD1, SHANK1, SHANK3, SLC1A1, TRPM1
